Compound: WX-UK1
Species: Homo sapiens
Database: Probes & Drugs

Targets (9):
- F10 (coagulation factor X): biochemical pActivity 5.89
- F2 (coagulation factor II, thrombin): inhibitor; biochemical pActivity 6.3
- KLKB1 (kallikrein B1): biochemical pActivity 5.14
- PLAT (plasminogen activator, tissue type): biochemical pActivity 5.46
- PLAU (plasminogen activator, urokinase): inhibitor; biochemical pActivity 6.3
- PLG (plasminogen): inhibitor; biochemical pActivity 5.84
- PRSS1 (serine protease 1): biochemical pActivity 7.43
- ST14 (ST14 transmembrane serine protease matriptase): biochemical pActivity 6.46
- TPSG1 (tryptase gamma 1): biochemical pActivity 5.2
